Organism: Bos taurus
Source: Gene Ontology annotations
Aspect: biological process
Evidence codes: IEA electronic annotation

Genes annotated directly (1):
- LAPTM5 (lysosomal protein transmembrane 5): involved in, IEA

GO term: induction of programmed cell death
A process which directly activates any of the steps required for programmed cell death.
Identifier: GO:0012502
Parent terms: is a positive regulation of programmed cell death
